GO term: cell cycle G1/S phase transition
Species: Caenorhabditis elegans
Database: Gene Ontology annotations
Description: The cell cycle process by which a cell in G1 phase commits to S phase.
Identifier: GO:0044843
Parent terms: is a cell cycle phase transition
Child terms with annotated genes: G1/S transition of mitotic cell cycle (19)
Aspect: biological process
Evidence codes: IMP mutant phenotype; TAS traceable author statement

Genes annotated directly (2):
- cdk-4 (Cyclin-dependent kinase 4 homolog): involved in, TAS (occurs in intestinal cell; happens during nematode larval development) PMID:11684669
- cyd-1 (G1/S-specific cyclin-D): involved in, IMP (occurs in intestinal cell; happens during nematode larval development) PMID:11684669

Further genes annotated to more specific terms (17):
cyb-3, T07F10.5, cyb-1, cec-10, R02F2.1, cyb-2.2, pph-6, cyb-2.1, cya-2, cya-1, T12C9.7, wts-1, cdk-8, cye-1, F08F1.9, cdk-2, T24A6.1
